SVEP1 (Homo sapiens): relations recorded in curated interaction databases

SVEP1 interacts with ATF7IP (IntAct/HPRD) [PMID 15231748]; DET1 (BioGRID) [PMID 37689310]; MTNR1A (IntAct/BioGRID) [PMID 26514267]; RBM39 (BioGRID) [PMID 28302793]; SKIL (IntAct/BioGRID/HPRD) [PMID 15231748]; SMAD3 (IntAct/BioGRID/HPRD) [PMID 15231748]; SMAD9 (IntAct/BioGRID/HPRD) [PMID 15231748]; TLE3 (BioGRID) [PMID 37689310]; VIRMA (BioGRID) [PMID 29507755]; ZFYVE9 (IntAct/BioGRID/HPRD) [PMID 15231748].